Transcription factor: ZNF280B (zinc finger protein 280B)
Species: Homo sapiens
Database: ChEA3 tissue library, heart
Content: genes co-expressed with the factor in samples of this tissue

Co-expressed genes (300):
SYT10, FLRT3, NR6A1, PRDM1, TOX3, SMARCC1, RAD51AP1, RP11-551G24.2, FGD6, HNF1B, CSNK2A2, ACRV1, ZNF93, AFF2, SENP1, CBX5, MINAR1, TPM3P9, ZNF280C, CSE1L, SOFU1, KIF24, FKBP1AP2, DTL, NUCLEOLIN,
SKA1, PRRC2C, RPL17P22, SLC17A8, ZSWIM6, ACVR2B, ACSBG2, FIRRM, ANKRD45, AADAT, STXBP5L, CPAP, BTF3L4, LAGE3P1, SCAF4, ANKRD61, HMGXB4, RRM2, ENO1P2, HACD3, EXO1, TRIM71, TET1, RP11-175P13.3, SGPL1,
SPDL1, CSTF3, WDHD1, CCDC77, CTC-260E6.7, KCNK10, LSM12P1, USP51, KIF4A, KIF15, KIAA1958, FOXA1, RP11-589M4.4, RP11-142C4.4, SLC35B4, SLC25A39P1, CPSF3, RPS3AP34, RPL5, CAPN13, VN1R81P, ZNF695, PRIM1, STIL, REST,
SMC1A, CAB39P1, NCAPH, BRCC3P1, CCDC34, KIF23, KDM6A, EZH2, THAP5P1, MCM8, CTAGE14P, CLDN2, FZD5, ZNF134, CASP2, CTD-2339M3.1, ALG8, ZNF571, GLYATL1P2, DCLRE1B, CCKBR, RP11-214K3.5, NEMP1, KIF18A, SALL1,
EXPH5, CDC6, CIT, NUCLEOLINP1, POLD3, PROM1, RP11-325L12.5, DDIAS, ZC4H2, ZBTB39, STOX1, MASTL, GINS1, DDX18, MRPL53P1, FAM89A, HJURP, DRC2, SIN3A, SAP130, TPM3P6, DGKK, NUP50, ATP6V0A2, RP11-65E22.2,
MCM10, HASPIN, AMOT, PABPC1P1, CTC-359D24.3, PET117, EPHA6, LRIG3, WNK3, CASK, CHEK1, MAK, RFWD3, FBXO5, ZNF608, RP11-598P20.3, MND1, ST8SIA3, TXNP5, RPL6, ZNF391, CBX1, JADE3, PSTPIP2, EML5,
DSCAM, BRAP, NPM1P43, NRP2, UTP3, BNIP3P17, NASP, TJP1, CEP72, CNOT1, SMC3, NUP155, AC021876.4, H2AZ1, GLYATL1P4, ESRP1, ATOH1, GLYATL2, POU2F1, STRBP, BRIP1, DDX52, RP11-420K14.6, RP11-62J1.3, WFDC2,
NEO1, RP11-792A8.3, RP11-162A23.5, CIP2A, PTPN13, LRRN1, FOLR1, UGT3A2, RP11-576C12.1, ZNF124, CCNJ, RP3-399J4.4, BAZ1B, TRPM6, ATP5MFP6, RIOK1, MKI67, UNC5D, PABPC1, OTX1, SLC6A16, RFC3, RP4-800M22.2, RP11-777F6.3, DHFRP1,
DEPDC1B, ZNF730, PLPPR5, PNN, HELLS, RFX6, SLC10A4, FANCD2, MTAPP2, RAB25, NCAPD2P1, MYO6, SEPTIN3, RNFT2, RP5-864K19.6, SRRM1, RP11-8L18.2, DDI2, HNRNPD, ISL1, CRIPTOP7, TOPBP1, RP11-142C4.5, RPL21P121, ARHGAP32,
ZNF852, SKP2, LINGO2, PRR11, HIC2, PRKD1, OLA1, GINS2, NPM1, RSL24D1P3, PIGCP1, TCERG1, SIMC1, SKA3, CBL, RP11-603J24.9, INTS4P1, LYPD6, ZFHX2, RIMKLBP1, PSTK, TLK2, KSR2, ZNF92, OVOL2,
USP42, RCN2, BRWD3, ALDH7A1, KLF3P1, MID1, OR7E7P, SP1, RP11-333E13.2, PAICS, EMC3-AS1, OR7E117P, GRHL2, CTD-2583A14.11, POLHP1, RP11-330L19.2, TCF20, SETP10, QSER1, RAN, KIT, RP11-1275J23.3, GLI3, ZNF195, PSMD10P1,
GRIN2B, TET3, CKAP2L, AGO1, TCF7L2, RAB3B, SRSF3, CKAP5, RFC5, BNIP3P27, SRSF7, PLPPR1, RPL5P4, PRR14L, RP11-627K11.3, PROKR1, ZNF473, RP11-501C14.7, RP11-677M14.6, ZNF85, FANCI, TAC3, BUB1B, POLA1, XRCC5
